Relations of Homo sapiens CELF3 in curated interaction databases, through Pathway Commons

CELF3 interacts with ANXA7 (IntAct/BioGRID) [PMID 21900206]; BRCA2 (BioGRID) [PMID 27433848]; CDKN1A (IntAct/BioGRID) [PMID 21900206]; CELF5 (IntAct/BioGRID) [PMID 28514442, 33961781]; ERG28 (IntAct/BioGRID/HPRD) [PMID 16169070]; HID1 (IntAct/BioGRID) [PMID 32296183]; MKRN1 (IntAct/BioGRID) [PMID 28514442, 33961781]; PCBP1 (BioGRID/HPRD) [PMID 16713569]; RBFOX1 (BioGRID/HPRD) [PMID 16713569]; SOBP (IntAct/BioGRID/HPRD) [PMID 16169070]; TLE1 (IntAct/BioGRID/HPRD) [PMID 16169070].